Organism: Homo sapiens
Source: GenCC gene-disease validity submissions

Genes (1):
- JPH3 (junctophilin 3): definitive (autosomal dominant, Ambry Genetics); strong (autosomal dominant, Labcorp Genetics (formerly Invitae)) PMID:11694876 PMID:21555070; supportive (autosomal dominant, Orphanet)

Disease: Huntington disease-like 2
Identifier: MONDO:0011671
